Organism: Homo sapiens
Source: DisGeNET, all sources
Class: Neoplastic Process

Score 0.1 to 0.3 (1):
- JAZF1 (JAZF zinc finger 1)

Score below 0.1, mostly text-mined (8):
SUZ12, PHF1, CTNNB1, MME, CCND1, MDM2, WT1, YWHAE

Disease: Endometrial Stromal Tumors
UMLS: C0334695
